GO term: 1-phosphatidylinositol 4-kinase activity
Species: Aspergillus nidulans FGSC A4
Database: Gene Ontology annotations
Description: Catalysis of the reaction: a 1-phosphatidyl-1D-myo-inositol + ATP = a 1-phosphatidyl-1D-myo-inositol 4-phosphate + ADP + H+.
Identifier: GO:0004430
Synonyms: phosphatidylinositol 4-kinase activity; PI 4-kinase activity; PI4-kinase activity; PI4K; PI4K-alpha activity; PtdIns-4-kinase activity
Parent terms: is a phosphatidylinositol kinase activity
Aspect: molecular function
Evidence codes: IBA biological aspect of ancestor; IEA electronic annotation

Genes annotated directly (2):
- ANIA_10791 (1-phosphatidylinositol 4-kinase LSB6): enables, IBA; IEA
- stt4 (1-phosphatidylinositol 4-kinase STT4): enables, IBA; IEA
